# autophagosome-dependent secretion

Organism: Macaca mulatta
Source: Gene Ontology annotations
Aspect: biological process
Evidence codes: IEA electronic annotation

A process of exocytosis that uses the autophagy machinery to facilitate secretion of the cytosolic cargo such as leaderless cytosolic proteins which cannot enter the conventional secretory pathway operating via the endoplasmic reticulum and the Golgi apparatus.

Genes annotated directly (1):
- APOLD1 (apolipoprotein L domain containing 1): involved in, IEA

Identifier: GO:0160192
Synonyms: autophagy-dependent secretion; secretory autophagy
Parent terms: is a exocytosis; is a establishment of organelle localization; is a autophagosome localization
